Disease: Abnormal coordination
Species: Homo sapiens
Database: DisGeNET, all sources
UMLS: C0520966
Class: Finding

Score 0.3 or more (16):
- CACNA1A (calcium voltage-gated channel subunit alpha1 A)
- HCN1 (hyperpolarization activated cyclic nucleotide gated potassium channel 1)
- ABCB7 (ATP binding cassette subfamily B member 7)
- ARCN1 (archain 1 coat protein complex I subunit delta)
- ATP7A (ATPase copper transporting alpha)
- CACNB4 (calcium voltage-gated channel auxiliary subunit beta 4)
- CP (ceruloplasmin)
- EGR3 (early growth response 3)
- GABRA1 (gamma-aminobutyric acid type A receptor subunit alpha1)
- GABRA4 (gamma-aminobutyric acid type A receptor subunit alpha4)
- NPC1 (NPC intracellular cholesterol transporter 1)
- SCN8A (sodium voltage-gated channel alpha subunit 8)
- SLC2A1 (solute carrier family 2 member 1)
- SOX2 (SRY-box transcription factor 2)
- CACNA2D2 (calcium voltage-gated channel auxiliary subunit alpha2delta 2)
- UROC1 (urocanate hydratase 1)

Score 0.1 to 0.3 (43):
ABCD1 ATP1A3 LYST DYRK1A EEF2 ELN GABRD GABRG2 GRID2 HLA-DQB1 HLA-DRB1 KCNA1 MTHFR PDCD1 PPP3CA PRNP RORA ATXN8OS SCN1A SCN1B SCN2A SCN9A SET SLC18A2 SPTBN2
STXBP1 TCF4 ELP1 ST3GAL5 NOP56 RPIA POGZ PMPCA ATXN10 MLXIPL TTC19 MSTO1 LMBRD1 ADGRV1 STX1B MTFMT TGM6 ATXN8
